Disease: beta-mannosidosis
Species: Xenopus laevis
Database: Alliance of Genome Resources disease annotations
Description: A lysosomal storage disease that has material basis in deficiency of the beta-A-manosidase enzyme resulting in the disruption of N-linked glycoprotein oligosaccharide catabolism.
Identifier: DOID:3633
Synonyms: BETA-D-MANNOSIDOSIS; beta-mannosidase deficiencies; beta Mannosidase Deficiency; beta-Mannosidoses; Lysosomal beta A Mannosidosis; Lysosomal beta-Mannosidase Deficiencies
Parent terms: is a lysosomal storage disease; is a Mannosidase Deficiency Diseases
Evidence codes: IEA electronic annotation

Associated genes (1):
- manba.L (mannosidase, beta A, lysosomal L homeolog): implicated via orthology, IEA based on MANBA (Hsa)
